Set: Bone Marrow Neoplasms
Species: Homo sapiens
Database: Harmonizome dataset HuGE Navigator Gene-Phenotype Associations
Set type: phenotype
Association: gene-phenotype associations by automated GWAS curation
Measurement: genetic association by text-mining

Genes (11):
ASXL1, CDKN2A, CDKN2B, ETV6, EZH2, HMGB1, IKZF1, JAK2, PAX5, TET2, TP53
